# MAP4K4 human kinase ARCHS4 coexpression

Organism: Homo sapiens
Source: Enrichr library ARCHS4 Kinases Coexp
Set type: genes whose expression correlates most with the named gene across public RNA-seq samples
Resource: http://amp.pharm.mssm.edu/archs4

Genes (299):
VANGL2 PRRC2A GDI1 ACIN1 CAMSAP2 BRSK2 LAMB1 PTMS PICALM ATXN7L3 MACF1 NCAM1 CIC TJP1 DCLK2 NAV1 SPAG9 DCHS1 RP3-403A15.5 SH3BP5L CORO2B SUPT6H ITGB1 PLXNA2 LLGL1
PPP2R5B RAB11FIP3 ATRN ROBO1 APC2 LTBP1 UBE2H ASIC1 QKI CLIC4 COL5A1 KIRREL1 COL4A2 YES1 WNK1 SHC3 TRAM2 SEPTIN3 MOBP ZFTA ATN1 VASH1 DBN1 DVL3 MPRIP
GNB1 B4GALNT4 B4GALT5 AFAP1 MAPK11 DIRAS1 LRP4 EPB41L2 PBX2 AP2B1 AGPAT4 ABL1 TRIM67 PIP4K2B HUWE1 TNPO2 YLPM1 FRMD4A POU3F3 COL6A1 MTURN MEGF8 ZBTB12 FN1 CHD4
DYNC1LI2 FSCN1 PPP3R1 TAF15 NRP2 NES RCOR2 SEPTIN8 IRX1 PLCG1 CHST3 ZFP91 FAM219A FMNL2 LSM14B SCARB2 ARHGEF11 COL27A1 DST BRSK1 RALGAPB RRBP1 ACAP3 FKBP10 DYNC1H1
ZNF608 HNRNPUL2-BSCL2 DCTN1 NDST1 RERE SREBF2 TNKS CTIF SCARA3 EXT1 PLXNA1 MYEF2 TAOK1 SH3BP4 GNL1 NSD2 PIK3R2 ANK2 NRBP2 CDC42BPB CLSTN1 RTN4 ADD1 NHLH1 CHD8
EIF3A ELAVL3 SKI CERS1 LRP1 PCDHGC3 IGF2BP2 SH3PXD2A SCRN1 MTCL1 VIM ADAM9 DAB2IP DPYSL3 FUBP3 TNIK DENND5A BASP1 STRN ARNT2 ITGA5 AGAP1 DNAJB2 SORT1 SACS
LPAR1 PACS2 FAM168A NSG2 PHLDB1 MRC2 DLG5 CERCAM CNTN2 VEGFA PTPN11 B3GAT1 SMARCA4 CTNND2 PAFAH1B1 MDGA1 MTCL2 MMP14 CADM4 SASH1 NACC2 PLOD1 COL1A2 CLIP2 EBF3
RELN NEO1 DLG4 KIF3C ZNF664 DIP2B MAP7D1 TMEFF1 ZCCHC24 SNN ADCY1 DKK3 OSMR SETD5 GPC1 AFDN TBC1D16 EFNB2 TRIP12 BCAR1 KIF5C HIPK2 NFE2L1 FAM131B TTYH3
CLIP3 PTPRD PEG10 ADAMTS7 MGAT5 TCAF1 TRIO KDM1A TAOK2 SPTAN1 CKAP5 ATP9A DOCK4 DDX42 AP2A2 PTPRA IGF2R NFASC GTF2IP4 TNPO1 TRIM2 PRRC2B TPM4 SFPQ DCLK1
PHC2 ARHGAP35 CSNK1E NT5DC2 FAM171A1 MTSS2 PTN GRIA1 SBF1 ATP2B4 ZFAND3 PLXNB3 KIF1B AGAP3 HS6ST1 SELENON NOMO1 PEG3 CAMSAP1 PTPRS YBX1 FAM168B CHD3 HNRNPUL2 GPRC5B
UBFD1 PLEKHG5 MAP4 YEATS2 PIP5K1C MAPK8IP1 HDLBP GSK3B WDFY3 NACAD ZMIZ1 ZIC1 ARHGAP21 ITSN1 SPTBN1 ANKRD11 DLGAP4 NYAP1 KIF1A RALGDS SECISBP2L SLC22A23 ANKRD50 TENM3 RAP2A
SYNGAP1 YWHAG AFF4 ARHGAP23 DYNLL2 NLGN2 SLC39A7 CCDC88A TIMP2 CELSR3 LAMC1 TP53INP2 BACE1 MARCKSL1 PXDN NAV2 MAP1A ECE1 GPR107 CKAP4 SDC3 ZC3H7B SH3PXD2B PKP4
